Organism: Homo sapiens
Source: miEAA, GO Annotations indirect mature

microRNAs (2):
hsa-miR-124-3p, hsa-miR-492

microRNA set: guanine deaminase activity (GO:0008892)
